Organism: Homo sapiens
Source: Human Protein Atlas

Genes (112):
- MST1R (macrophage stimulating 1 receptor)
- MERTK
- FGFR3 (fibroblast growth factor receptor 3)
- TESK1
- EPHA5 (EPH receptor A5)
- MAP2K6
- MET
- INSRR (insulin receptor related receptor)
- EPHB1 (EPH receptor B1)
- CLK4
- EPHB2 (EPH receptor B2)
- MAP2K5
- FGFR2 (fibroblast growth factor receptor 2)
- ABL1
- CLK3
- FLT3
- TNK2
- ABL2
- MAP2K2
- DYRK2
- CLK2
- EPHB4 (EPH receptor B4)
- BAZ1B (bromodomain adjacent to zinc finger domain 1B)
- DYRK4
- RYK
- TXK
- PTK6
- RET (ret proto-oncogene)
- EPHA10 (EPH receptor A10)
- CSF1R (colony stimulating factor 1 receptor)
- FES
- JAK3
- EIF2AK3
- DDR1
- FLT4
- EGFR (epidermal growth factor receptor)
- FRK
- EPHA1 (EPH receptor A1)
- IGF1R (insulin like growth factor 1 receptor)
- TEK
- ERBB4
- TTK
- TNK1
- CSK
- LTK
- NTRK1
- EPHA7 (EPH receptor A7)
- KDR
- NEK1
- PTK2
- FLT1
- TYK2
- ITK
- PDGFRB (platelet derived growth factor receptor beta)
- YES1
- HCK
- NTRK2
- MAP2K1
- EPHA4 (EPH receptor A4)
- AXL
- ZAP70
- CLK1
- EPHA3 (EPH receptor A3)
- TEC
- DYRK3
- SRC
- MUSK
- MATK
- DSTYK
- ERBB3
- PDGFRA (platelet derived growth factor receptor alpha)
- BTK
- LYN
- ALK
- MAP2K4
- EPHA2 (EPH receptor A2)
- TIE1
- PKDCC
- EPHA6 (EPH receptor A6)
- MAP2K7
- ROR2 (ROR family WNT receptor 2)
- EPHB3 (EPH receptor B3)
- BMX
- BLK
- FGR
- LCK
- WEE2
- INSR (insulin receptor)
- DDR2
- EPHA8 (EPH receptor A8)
- WEE1
- TYRO3
- SYK
- ERBB2
- FYN
- SRMS
- DYRK1A
- FGFR1 (fibroblast growth factor receptor 1)
- KIT
- JAK2
- STYK1
- EIF2AK2
- FGFR4 (fibroblast growth factor receptor 4)
- NTRK3
- DYRK1B
- PTK2B
- TESK2
- JAK1
- ROS1
- MAP2K3
- FER
- CHKA

Gene class: Tyrosine-protein kinase
